neuron spine
Mus musculus, Gene Ontology annotations

A small membranous protrusion, often ending in a bulbous head and attached to the neuron by a narrow stalk or neck.

Identifier: GO:0044309
Parent terms: is a neuron projection
Child terms with annotated genes: dendritic spine (249); axonal spine (4)
Aspect: cellular component
Evidence codes: IBA biological aspect of ancestor; IDA direct assay; IEA electronic annotation; ISO sequence orthology; ISS sequence or structural similarity

Genes annotated directly (11):
- Cntnap2 (contactin associated protein-like 2): is active in, IDA PMID:25918374
- Dlg4 (discs large MAGUK scaffold protein 4): located in, IDA PMID:16606358; IDA (part of hippocampal neuron) PMID:16980967
- Gria1 (glutamate receptor, ionotropic, AMPA1 (alpha 1)): located in, IDA PMID:16606358; ISO
- Homer1 (homer scaffolding protein 1): located in, ISS; ISO
- Hspa8 (heat shock protein family A (Hsp70) member 8): located in, ISO; IEA
- Lrrc4 (leucine rich repeat containing 4): located in, IDA (part of hippocampal neuron) PMID:16980967
- Ntsr1 (neurotensin receptor 1): located in, ISO; IEA
- Palm (paralemmin): is active in, IBA | located in, IDA PMID:18287537
- Shank2 (SH3 and multiple ankyrin repeat domains 2): located in, IEA
- Shank3 (SH3 and multiple ankyrin repeat domains 3): located in, IDA PMID:16606358; IEA
- Slc9a5 (solute carrier family 9 (sodium/hydrogen exchanger), member 5): located in, ISS; IEA; ISO

Genes annotated directly: located in, ISO (5):
Grm1 Grm5 Syp Dbn1 Grip2

Further genes annotated to more specific terms (238):
Abhd17a, Abhd17b, Abhd17c, Abi2, Abi3, Abi3bp, Abl2, Abr, Actn1, Adam10, Add1, Adgrb1, Adora1, Adrb2, Akap5, Als2, Anks1b, Apba1, Apba2, Apba3, Apbb1, Aplp2, Arc, Arf4, Arfgef2,
Arhgap32, Arhgap33, Arhgap44, Arpc2, Arrb1, Arrb2, Asap1, Asic1, Asic2, Atp1a2, Atp1a3, Atp2b1, Atp2b2, Atp6ap2, Baiap2, Bcr, Bloc1s6, Cacna1s, Cald1, Camk2a, Canx, Capzb, Cd3e, Cdk5r1, Cdkl5,
Cfl1, Chrna7, Clcn2, Clstn1, Cnih2, Cnn3, Comt, Cpeb4, Cpt1c, Cript, Cryab, Ctnnd1, Cttn, Cttnbp2, Cyfip1, Cyp19a1, Cyth2, Dagla, Ddn, Dgki, Dip2a, Dlg3, Dlgap2, Dlgap3, Dnajb1,
Dnm3, Dock10, Dock4, Drd1, Drd2, Drd4, Drd5, Dtnbp1, Dvl1, Eea1, Eef2k, Epha4, Ephb2, Espn, Farp1, Fbxo2, Fcgr2b, Fmr1, Frmpd4, Fus, Fxr1, Gabbr1, Gabra1, Gabrb2, Gabrb3,
Gabrg2, Gipc1, Gper1, Gphn, Gpm6a, Gria2, Gria3, Gria4, Grid1, Grid2, Grid2ip, Grin1, Grin2a, Grin2b, Grip1, Grk2, Grk3, Grm3, Gsk3b, Hap1, Hip1r, Hnrnpk, Hpca, Icam5, Igf2bp1,
Iqsec2, Itga8, Itgb1, Itpka, Itsn1, Kcna4, Kcnc3, Kcnd1, Kcnd2, Kcnd3, Kcnj2, Kcnn2, Kif3b, Lama2, Lpar1, Lrrc4c, Lrrc7, Lzts1, Lzts3, Map1b, Marcks, Mob4, Mpp2, Mt3, Mtmr2,
Myh10, Myl7, Mylk2, Myo5b, Ncoa2, Negr1, Neurl1a, Ngfr, Nlgn1, Nlgn2, Nlgn4l, Nos1, Nr1d1, Nr3c1, Nrgn, Nsf, Ntrk2, Numb, Opcml, Ophn1, Oprd1, Oprm1, P2rx2, P2rx3, P2rx4,
P2rx6, Palmd, Pde4b, Pdlim4, Pdyn, Pgr, Pick1, Ppfia1, Ppfia2, Ppp1ca, Ppp1cc, Ppp1r1b, Ppp1r2, Ppp1r9a, Ppp1r9b, Ppp3ca, Prkar2b, Prrt2, Psd, Ptchd1, Pten, Ptpro, Ptprz1, Rapgef4, Rgs10,
Rgs14, Rgs7bp, Rhoa, Rph3a, Septin11, Sez6, Shank1, Shisa6, Shisa7, Shisa8, Shisa9, Sipa1l1, Slc1a1, Slc1a2, Slc1a3, Slc8a1, Slc8a2, Slc8a3, Slc9a6, Snx1, Sorcs2, Srgap2, Sri, Strn, Strn4,
Stx4a, Syndig1, Syne1, Synpo, Syt11, Tacr3, Tanc2, Tenm2, Tiam1, Trpv1, Zdhhc12, Zfp804a, Zmynd8
